Organism: Saccharomyces cerevisiae S288C
Source: Gene Ontology annotations
Aspect: molecular function
Evidence codes: IBA biological aspect of ancestor; IDA direct assay; IEA electronic annotation; IMP mutant phenotype; ISS sequence or structural similarity; NAS non-traceable author statement; TAS traceable author statement

Genes annotated directly (18):
- AFG3 (AAA family ATPase AFG3): enables, IEA; IBA
- ATP23 (putative metalloprotease): enables, IEA
- AXL1 (Axl1p): enables, IMP (has input MFA1) PMID:7569998; IEA; IBA; ISS PMID:7569998
- COR1 (ubiquinol--cytochrome-c reductase subunit COR1): enables, IBA
- CYM1 (pitrilysin family metalloprotease): enables, IDA PMID:15606766; IMP PMID:15772085; IDA PMID:35997162; IBA
- MAS1 (mitochondrial processing peptidase): contributes to, IDA PMID:2905264 | enables, IDA PMID:9299349; IDA PMID:9654444; TAS; IEA; 1 more
- MAS2 (mitochondrial-processing protease subunit alpha): contributes to, IDA PMID:2905264 | enables, IEA
- OCT1: enables, IDA PMID:8831696; IMP PMID:8831696; IEA; IBA
- OMA1: enables, IMP PMID:12963738; IMP PMID:22219186; IDA PMID:24648523; IEA; 1 more
- PRD1: enables, IDA PMID:8218194; IDA PMID:8307027; IMP PMID:8307027; IEA; 1 more
- QCR2 (ubiquinol--cytochrome-c reductase subunit 2): enables, IEA
- RCE1 (CAAX prenyl protease): enables, IDA (has input MFA1) PMID:17942791; IEA; IBA
- RRI1 (COP9 signalosome catalytic subunit RRI1): enables, IMP PMID:12183637
- STE23: enables, IDA PMID:19750477; IEA; IBA
- STE24 (zinc metalloprotease): enables, IDA (has input MFA1) PMID:11581258; IDA PMID:27129777; IEA; IBA
- WSS1: enables, IDA PMID:24998930; IMP PMID:24998930
- YME1 (i-AAA protease YME1): enables, IEA
- YTA12 (m-AAA protease subunit YTA12): enables, IEA; IBA

Complexes and other annotated entities (3):
- i-AAA complex: enables, NAS PMID:18843051
- m-AAA protease complex: enables, IDA PMID:8681382
- Mitochondrial processing peptidase complex: enables, IDA PMID:2007593

GO term: metalloendopeptidase activity
Catalysis of the hydrolysis of internal, alpha-peptide bonds in a polypeptide chain by a mechanism in which water acts as a nucleophile, one or two metal ions hold the water molecule in place, and charged amino acid side chains are ligands for the metal ions.
Identifier: GO:0004222
Parent terms: is a endopeptidase activity; is a metallopeptidase activity
